Organism: Homo sapiens
Source: miEAA, miRTarBase mature

microRNAs (54):
hsa-let-7a-2-3p, hsa-let-7g-3p, hsa-miR-1270, hsa-miR-1277-5p, hsa-miR-1324, hsa-miR-142-5p, hsa-miR-15b-3p, hsa-miR-190a-3p, hsa-miR-1915-3p, hsa-miR-204-5p, hsa-miR-211-5p, hsa-miR-217-5p, hsa-miR-2355-5p, hsa-miR-29c-3p, hsa-miR-3145-5p, hsa-miR-3201, hsa-miR-335-5p, hsa-miR-369-3p, hsa-miR-374a-5p, hsa-miR-374b-5p, hsa-miR-3942-3p, hsa-miR-410-3p, hsa-miR-4287, hsa-miR-4418, hsa-miR-4434,
hsa-miR-4516, hsa-miR-4517, hsa-miR-4531, hsa-miR-4685-3p, hsa-miR-4726-3p, hsa-miR-4791, hsa-miR-5011-5p, hsa-miR-507, hsa-miR-509-3-5p, hsa-miR-509-5p, hsa-miR-557, hsa-miR-5583-3p, hsa-miR-5692b, hsa-miR-5692c, hsa-miR-5695, hsa-miR-5703, hsa-miR-6076, hsa-miR-6083, hsa-miR-615-3p, hsa-miR-620, hsa-miR-656-3p, hsa-miR-6749-3p, hsa-miR-6764-5p, hsa-miR-6797-3p, hsa-miR-6807-3p,
hsa-miR-6832-3p, hsa-miR-6840-3p, hsa-miR-8064, hsa-miR-8485

microRNA set: BACH2
